Organism: Homo sapiens
Source: ChEA3 tissue library, lymphatic
Content: genes co-expressed with the factor in samples of this tissue

Co-expressed genes (300):
PKP1 EMILIN3 PLCB4 DDR1 GAS1 OSBPL1A MAPK4 AEBP1 DMRT2 NTF4 CCDC3 ADGRA3 LRRC17 CPE KCTD3 NPPC GUCY1A1 LRIG3 CDC50B LMO3 S100A14 KRT31 RHOU CNOT12 COL17A1
HSPB8 SCARA3 COL16A1 TDRP NUDT12 CCDC8 BCL2L2 ADH5 EPHX2 ABCD3 NDN PRKAA2 ARL1 MORF4L2 AADAT MAGED2 DSG2 LGALSL KRT5 JPH1 PLAAT1 STOX1 PLP1 CAB39L TJP2
BEX3 PKP3 KITLG LAMA3 NFIA CKB SLC27A6 RNF11 PLPP3 H1-0 DSTN NIPSNAP2 FATE1 C1orf21 PLPP1 PLTP MLF1 TEAD3 AKAP1 TCEAL7 DCAF12L2 DSG1 CAP2 AK3 PRL
PERP ASCL1 NGRN PPP2CB NBL1 SFRP1 RIMKLB ITM2A GAS6 PDGFC KCNS3 SLIT3 CHST3 ADAMTS1 SDR9C7 PAIP1 GSC LAPTM4A UGP2 MFAP4 TCAF1 TMEM47 DSC3 LANCL1 DNALI1
PCDHB4 HOXC6 ESD TUSC1 EDNRA HRC EID1 LHFPL6 GLT8D2 PDLIM3 PNCK SLC6A1 TPM1 TPD52L1 OGN FOXO3 NFIX CLEC2L ECM2 SCN4B PARM1 SETD7 EDIL3 ITGB4 SORBS1
FZD7 DACT1 FMOD PDE1A PLA2G4F NTSR2 GAS2L1P1 CDON LRP11 GSTA4 MAOA EGFR TMEM74 GASK1A HERC2P2 SCOC KRT15 BCAM CDS1 TPM2 CRYAB OSBPL5 GJB6 CYP4Z1 EFEMP2
TCEAL4 SGCD CCDC149 SOX4 RP11-481H12.1 PALLD PYGB MXRA8 OSR2 SMOC2 PLXDC1 MFAP5 AK4 NAT14 TWF1 ERRFI1 ALDH1A2 FHL2 GPC3 SLC41A3 KIF13A PLN TBATA KLF4 CASQ2
CYBRD1 GRSF1 COL4A5 ARHGEF37 ATP1A2 CCK AQP1 CSRP2 RIPPLY2 OLFML3 OSCP1 HOXC13 SEPTIN5 BDH2 CTD-2105E13.6 WNK2 PAX1 CDC42EP4 TRAM1L1 AMTN PACSIN2 NMNAT2 NDNF EGR1 MIMS2
RASL12 SGK1 CST4 UAP1 SPARCL1 CFD SLC25A4 AIRE TENT5B TMOD1 MSRB3 TUBAL3 PCDHB5 NDRG1 BCHE HMGCLL1 CYP26B1 HR NXPH3 THRB SYNDIG1 DAB1 CPXM2 RNF180 MGP
ATL2 NEXN BOC PGRMC1 BTC PLAC9 SHROOM3 KANK2 KCNS2 HOXC12 SCML1 PNMA8A SOD3 RXRG FOXC1 SUN1 KRT32 SLC19A2 TPBG CTSK ZFAND5 DEPP1 SCARA5 SH3BGR GINM1
GLUD1 SLMAP STK38L PCDHB7 ANGPTL1 INMT KRT6C IGFBP5 PDZRN3 RRAD ARHGAP42 CCN5 ACKR3 SCARB2 RAMP3 NUCB2 FBLN2 LUM PABPC4L TGFB3 LGI3 PRELP CNN1 EFNB2 ID3
CSRP1 DOK5 SPINK6 PHYHIP BPNT2 TYRP1 ALDH3A2 TMEM14C ALCAM RCAN1 NRN1 EBF2 HEBP2 MRAS ACTA2 CTSV RERG ANKRD29 IGHV3-57 APCDD1 COL6A1 LEFTY2 ID4 KLF9 CCR9

Transcription factor: TSC22D1 (TSC22 domain family member 1)
